Gene set: Breast - Mammary Tissue Male 20-29
Species: Homo sapiens
Database: Enrichr library GTEx Tissues V8 2023
Set type: genes expressed above or below average in a tissue or tissue sample
Resource: https://gtexportal.org/home/

Up-regulated or higher (100):
PEX11A, ARHGEF15, APOL4, HCAR1, SERHL2, PEMT, G0S2, STC2, ORMDL3, CEBPA, ESR1, ZNF689, ABCC11, ANKRD30A, MDFI, MYB, ARHGAP40, AIFM2, FAH, TMEM101, TMEM132C, TTC6, FASN, TFAP2B, PPARG,
ZBED3, LHX6, ESYT1, GABRE, CD300LG, CIDEC, RAB6C, FGF10, DUSP4, MOCS1, PAPPA2, BOK, SERPINF1, FZD4, LIPE, AGPAT2, ACOT4, XBP1, SLC25A1, LGALS12, BTNL9, SIK2, ACACB, ELOVL5, PLIN1,
SPAAR, ARHGEF38, ACVR1C, SLC19A3, ADH1B, CD36, FAM89A, VKORC1L1, TRPS1, FABP4, GHR, EGFLAM, ST8SIA6, KIF12, NLRP13, GPR146, RAI2, SCRN2, MEOX1, TBC1D9, NPY2R, SGK3, AQP7, GGCT, PI15,
ACO1, GSC, FOXA1, ITIH6, SPDEF, STAT5A, SEMA3G, GPD1, MEST, PEX19, SOCS2, SEC14L2, HEBP2, ADAMTS3, PLXNA4, RETSAT, SYNE3, CIDEA, ADIPOQ, TMEM26, PNPLA2, ADRA2A, NLRP8, PLIN4, RBP7
